Organism: Homo sapiens
Source: Harmonizome dataset GO Biological Process Annotations 2025
Set type: biological process
Association: gene-biological process associations from curated gene annotations
Measurement: association by literature curation

Genes (13):
TECRL, ELOVL7, ELOVL5, ELOVL1, ELOVL2, HACD4, ELOVL4, HACD2, HACD3, ELOVL6, HACD1, ELOVL3, TECR

Gene list: very long-chain fatty acid biosynthetic process
The chemical reactions and pathways resulting in the formation of a fatty acid which has a chain length greater than C22. (Gene Ontology, GO_0042761)
Link: http://amigo.geneontology.org/amigo/term/GO:0042761
